Disease: Charcot-Marie-Tooth disease type 4B2
Species: Mus musculus
Database: Rat Genome Database disease ontology annotations
Description: A Charcot-Marie-Tooth disease type 4 that has material basis in mutation in the SBF2 gene.
Identifier: DOID:0110190
Synonyms: Charcot-Marie-Tooth disease, demyelinating, type 4B2; Charcot-Marie-Tooth Disease Type 4B2, with Early-Onset Glaucoma; Charcot-Marie-Tooth Disease, With Focally Folded Myelin Sheaths, Autosomal Recessive, Type 4B2; Charcot-Marie-Tooth neuropathy type 4B2; Charcot-Marie-Tooth neuropathy type 4B2, with early-onset glaucoma; CMT4B2
Parent terms: is a Charcot-Marie-Tooth disease type 4; is a autosomal recessive disease; is a Early-Onset Glaucoma
Evidence codes: IAGP association of genotype and phenotype; ISO sequence orthology

Genes annotated directly (1):
- Sbf2 (SET binding factor 2): IAGP from MouseDO; ISO from CTD; ISO from OMIM; 1 more
